eyelid development in camera-type eye
Gallus gallus, Gene Ontology annotations

The progression of the eyelid in a camera-type eye from its formation to the mature state. The eyelid is a membranous cover that helps protect and lubricate the eye.

Identifier: GO:0061029
Parent terms: is a animal gross anatomical part developmental process; part of camera-type eye development
Aspect: biological process
Evidence codes: IEA electronic annotation

Genes annotated directly: involved in, IEA (6):
- HDAC1 (histone deacetylase 1)
- INHBA (inhibin beta A subunit)
- PRICKLE1 (prickle planar cell polarity protein 1)
- SOX11 (SRY-box 11)
- STRA6 (stimulated by retinoic acid 6)
- TWIST1 (twist family bHLH transcription factor 1)
